Set: LINC02637
Species: Homo sapiens
Database: Enrichr library lncHUB lncRNA Co-Expression
Set type: genes whose expression correlates most with the named gene across public RNA-seq samples
Resource: https://amp.pharm.mssm.edu/lnchub/

Genes (100):
PPIAL4E, EMC7, ITIH1, TACO1, COA6, TBCA, CCL16, MAIP1, TEX30, ASNSD1, CUL1, GSTO1, TOMM40L, AKR1C4, C1orf53, RABEPK, TRIAP1, POR, TMEM14A, FIS1, ATP5MGL, MOCS2, ABCF2, MRPL46, SSBP1,
TATDN3, PPP1R42, MAT1A, CDK5, PCCB, SLC2A2, DPH3, NKIRAS1, TMEM70, THAP5, NDUFB2, TMEM60, STMP1, PNPLA8, CMC2, EIF1B, HAGH, DUS4L, IFRD1, ADH6, NADK2, NEDD8-MDP1, CRIPT, VBP1, RHEB,
ASGR1, PRADC1, AGMO, NDUFB6, BET1, MRPS33, PSMC2, SNAPC5, TMEM120A, AQP9, HNRNPCL2, SOD1, LUZP6, AADAC, BCL7B, METTL2B, NUDT7, POT1, PPIAL4D, CPB2, HNRNPCL1, SLC30A10, SLC25A13, APOC4, C2orf76,
CPN2, SERPIND1, RGN, SULT6B1, PIGY, PRPS1L1, ZFAND2A, TMEM14C, AK6, ATP5MF-PTCD1, GPN3, UNC50, SNAPIN, CDO1, SDHAF3, TTPA, PON3, HAX1, CIAO2A, NUDCD2, PROC, PYURF, MRPS28, MAP1LC3B2, SLC9B1
